# CD3 deficiency

Organism: Homo sapiens
Source: Enrichr library Rare Diseases AutoRIF ARCHS4 Predictions
Set type: genes associated with a disease
Resource: https://amp.pharm.mssm.edu/geneshot/

Genes (200):
SASH3, TBC1D10C, MYO1F, TNFRSF1B, MAN2B1, ADA2, LAPTM5, TLR2, KLF13, STXBP2, SPI1, LPXN, OSCAR, ARHGAP9, CSK, THEMIS2, RAC2, CD4, TNFRSF14, TRAF1, ARAP1, NFKB2, CTSS, LYN, PARP12,
NINJ1, FMNL1, SMAP2, NFKB1, TGFB1, ARHGAP30, EFHD2, AOAH, CDC42SE1, SAMSN1, WIPF1, IL2RG, VASP, PLEKHO2, LIMD2, IRF7, TRIM25, IL16, CD48, TYMP, CD3E, ELF4, BCL3, STAT6, LGALS9,
CD37, VAV1, TCIRG1, CD53, RELB, GPSM3, GBP2, ARHGAP27, APOBR, IKZF1, CARD11, MYO9B, DOCK2, ARHGAP45, SP110, DOK2, ISG20, FGD3, ARHGAP25, CORO7, HELZ2, HLA-A, SUN2, CCR1, TAP1,
PARP10, LCP1, DENND2D, IL10RA, SLAMF7, LCP2, LILRB1, IRF1, TMC6, ARHGEF1, BTG1, MX2, HCK, CASP4, TNIP1, PTK2B, TAGAP, PTPRC, GPR132, GMIP, GIMAP5, FGR, LSP1, ADGRE5, BTN3A1,
CYBA, NCF1, AMPD3, PPM1M, NCKAP1L, DEF6, OAS2, IL4R, ARHGAP4, PTPN6, RUNX3, PRKCH, PIK3CD, RNF166, DOCK8, ADCY7, FERMT3, CORO1A, SLAMF1, ARPC1B, RIN3, RASSF5, PSD4, NLRC5, IRF9,
HLA-DRB1, RASAL3, ETS1, NCF1C, PSTPIP1, OGFR, PIK3AP1, LITAF, APBB1IP, PILRA, MOB3A, PPP1R18, DHX58, CCDC88B, SQOR, CYTH1, EHD1, TNFAIP2, SOCS1, ITGAX, TNFAIP8, HLA-B, RPS6KA1, WAS, B2M,
GRK2, STX11, SH3BP1, JAK3, TLR8, AKNA, TMC8, STAT5A, LILRB3, ADAM8, SIPA1, NOD2, CYTH4, APOL3, EVI2B, HCLS1, PLCB2, MGAT1, MYO1G, ITGAL, RHOG, SIGLEC9, TRAF3IP3, HLA-E, TRIM22,
NCF1B, DENND1C, LILRB2, SLC15A3, PLEKHO1, ARRB2, RASGRP2, RNF19B, PARVG, ARID5A, LILRB4, UNC93B1, ADGRE2, SBNO2, IRF5, RAPGEF1, NCF2, MPEG1, SELPLG, PIK3R5, ADORA2A, ZC3H12A, CYTIP, CCR5, PRKCD
